chemical compound accumulation: absent (ubiquinone-6)
Saccharomyces cerevisiae S288C, Saccharomyces Genome Database phenotype annotations

Parent terms: is a chemical compound accumulation: absent

Genes whose perturbation gives this phenotype (4):
- CAT5 (putative monooxygenase CAT5): null, classical genetics, null mutant does not contain CoQ6 PMID:28357388
- COQ2 (4-hydroxybenzoate octaprenyltransferase): null, classical genetics PMID:37291700
- COQ4 (ubiquinone biosynthesis protein COQ4): reduction of function, classical genetics PMID:19022396
- COQ6 (putative N,N-dimethylaniline monooxygenase COQ6): null, classical genetics PMID:31751168
